Factor: ILF3 (interleukin enhancer binding factor 3) (part 3 of 3)
Species: Homo sapiens
Database: GTRD 20.06
Method: at least one ChIP-seq meta-cluster of the factor in the promoter, -1000 to +100 bp from the transcription start site

Bound genes, continued:
MAPKBP1, SRGAP2C, MRPL42, ENSG00000261459, MED20, IER2, NPAT, MON2, ZNF689, ZNF521, ENSG00000237054, N4BP2L2, ARL8A, DGAT2-DT, SNRPB2, HK1, APEH, AC013731.1, SLC7A6, ZNF84, CHRAC1, P2RX4, LINC03009, SDCBP2-AS1, MIR3928,
ENSG00000224157, PFKP, BNIP3L, CLIC4, TIPARP, EEF2, CLCN3, LRPAP1, IMMP2L, XRRA1, MIR4521, H2BC15, TMEM41B, ERMP1, TPTEP1, ZBED11, NGLY1, COMMD8, PRKCQ-AS1, AL136361.1, MRPL40, BCL2L12, MIR194-1, IGF2BP3, CCDC97,
KAT6B, MTA3, FAM47E, FARSA, KAT8, H2BC20P, BCL2L2-PABPN1, RCL1, BCRP8, AC015813.1, ENSG00000262583, FNDC5, LOC124904695, IPO5, AC019349.1, ENSG00000223804, ACY1, TRPV2, TRIT1, ARL8B, SIVA1, DPP8, THEM4, ENSG00000266959, PIK3C3,
PTTG1IP, LINC02863, GRAMD2A, LURAP1, PCDH12, PPIL3, LOC105372738, ENSG00000260519, AC002456.1, LINC01194, LRP1, MYL11, AC125611.3, REXO2, KANSL1, TMEM165, GNAI2, RNVU1-2A, GCFC2, MATN1, ZNF408, RCHY1, NPAS1, ZNF17, DCAF17,
COX17, TMT1A, TAX1BP1-AS1, TADA2A, EIF5A, ENSG00000233975, MTMR3, GSE1, UQCRC2, GCHFR, TAX1BP3, DAGLB, VPS28, SYNRG, CAPN15, TAP2, TMEM161B, STAG2, PSTK, MAP4K5, ODAD3, PSMD14-DT, KDM6B, ITGB1BP1, MCRIP1,
ARHGAP17, NOL12, ENSG00000278050, CTNNA1, AL355482.1, ZNF619, TDG, PSMD9, ZNF892, ECH1, PSMG2, UAP1, B3GALT9, RELL2, INTS8, SUCLG1, FMC1-LUC7L2, LINC02739, TLCD1, FAR1, TMEM217, FBXL16, DPY30, GTF2H3, AL049597.2,
LARP1, BTBD2, ENSG00000269403, MARS1, DCTN5, LOC100289230, OAZ2, NCAPG, A1BG-AS1, PCNX4-DT, STAT5B, ESPL1, IFT20, MVB12A, RXRA, RPL23AP5, ENSG00000176912, ENSG00000272772, ELOA, PPP2R3B, AAMDC, RABGAP1, MANEAL, CEP43, SSRP1,
RAP1B, IMP4, STAU1, SH3YL1, PGGHG, PPP4R3B-DT, ENSG00000280152, GIPC2, BAZ1A-AS1, COL1A1, ETS2, PIP4P1, SAMM50, HOMER2, TCF25, PORCN, ZNF148, RBM19, PSMB10, ZNF140, ENSG00000224321, ENSG00000271949, MIR6781, TRIM23, CRLF1,
PLEKHM1P1, CARS2, NBPF9, UFL1, MELTF, AL021878.2, TMPOP2, XPOT, TMEM94, PSMA3-AS1, ZSCAN21, ITFG2-AS1, ENSG00000266202, CDYL, ENSG00000260774, DUSP14, CEP95, ZC3H6, RPL11, USP54, UBAP2, ATP6V0A1, CCNE2, WDFY2, CCDC107,
NAT9, MSANTD2-AS1, TMEM63A, MLF1-DT, FOXL2NB, SH3BGRL2, MRPL12, OST4, PPP1R15B, ASB16-AS1, TBP, H3C4, GTPBP4, MAP1A, LATS1, HSPA1L, CREB3L2, PTPMT1, CBX3, UBE2Q2P13, ADAM17, RPSA, MTO1, ATP5MC3, MIR3651,
ANXA5, PARD6B, CARHSP1, LFNG, MKRN1, PPP2CA, ENSG00000272205, LINC02609, PLEKHB2, CTSD, ARVCF, GABPA, BUD13-DT, SLC71A2, ARL4A, PIK3CD, ENSG00000254854, MYCL, SSR2, ENSG00000283577, ATM, ENSG00000259080, TALDO1, ENSG00000231207, ZNF397,
UBE2J2, TRIM5, CDK12, SLC38A12, MICU2, TRIO, DOLPP1, SEC23B, ACTB, TRAPPC4, AGL, GLUD1P3, PRXL2B, TMEM179B, CHEK1, CITED4, DECR2, RNASEK, RAB11A, LEPROT, KIF11, SYT12, MARCHF10, RFX1, CENPL,
CAPZA1, ZBTB4, LINGO1, RELB, MOCOS, ENSG00000255198, TNS2-AS1, TOMM40L, RPP40, DCTN1, ZNF749, ACACA, MIR451B, ENSG00000272916, MIA2, FKBP5, MRPS21, PDCL, UBE4B, RPL36A, MTG1, PPM1H, AKT2, ZMYM4, ENSG00000279879,
COPG1, MIR1302-3, TRIP10, TXNRD2, FRS2, PTGDS, CKAP2L, SERINC5, ENSG00000267395, POP5, PIGN, ELP3, PORCN-DT, SLC25A44, LENG1, NAMPT-AS1, MSH6, GPRC5A, WDSUB1, UPF1, ENSG00000132204, HSPBAP1, CHAF1A, AC110285.6, STAG3L5P,
DAPK2, ST6GALNAC6, ENSG00000277782, LTO1, TUBA1C, IRF9, HSPE1, CEP162, BICD2, ZNF596, KDM2A, PCGF3, ZNF451, POLR1G, RAB11FIP5, TOB1-AS1, UFSP2, RYK, H4C8, MCU, NOB1, IRF6, TCAF1, MED23, SLC39A13,
STAT1, SPATA33, STARD10, SLC2A4RG, MPZ, STOX1, ZNF582-DT, GOLGA3, MRPL10, TOM1L1, KDM2B, GPSM3, H2BC6, USP48, STT3B, PCNP, CCT5, TMEM18, ZNHIT6, ETF1, SQLE, ANKZF1, SQSTM1, PLA2G4D, AC068389.2,
EP400P1, MRPL47, HECTD4, TRIM59-IFT80, CEPT1, RIPK1, INSIG1, NR4A2, NBPF25P, MED21, ZC3H7A, MAPK7, TULP3, THEMIS2, ENSG00000197943, ARPC2, PRMT5, PIGC, SDHAF3, SLC27A1, ENSG00000283196, SPAG9, ALKBH8, ZNF713, TDRD3,
PGP, ENSG00000254732, MCM3AP, ENSG00000262481, LRRC46, B4GAT1-DT, ENSG00000254483, WTAP, ACVR2B, TMEM161A, ATG101, RNF43, MIR638, MIPOL1, CDC14A, DARS1-AS1, NAT1, SLC66A1, FOSL1, CCDC167, MIR4757, PURG, EIF2AK4, COXFA4L3, TTI2,
HNRNPA1, RPS26, MRPL30, POLG, ADA, VPS45, PRKCQ, DAG1, ARFGEF1, ENSG00000229970, LRRC37A6P, CYBA, SLC25A36, NMT2, TRPC4AP, HOXB5, H2BC12, BMI1, CREBBP, RFX3, RAET1K, VTRNA1-3, URB1, AC009309.1, RNF217,
GSTA4, MRPL39, CUL4A, ENSG00000124593, SEMA7A, MYL12-AS1, AC007637.1, CDK5RAP2, FBXO6, TBCCD1, FHL1P1, CCSER2, CUL1, AKAP17A, ADAMTS10, PAWRP1, ENPP3, BDNF-AS, ZNF558, GPD1L, HAUS2, YARS1, FZR1, AC134349.1, AMDHD2,
BMF, USP38, NDUFA5, USP1, AC012485.1, UQCC6, SEC63, RNF19A, GUSB, RAD50, SLC25A4, AC018638.7, NEDD9, PMVK, INTS12, YOD1, ENO3, CIAO3, AC120498.9, PDXDC2P-NPIPB14P, GDPD5, C1S, PDIK1L, UBE2D2, ELOB,
HACL1, RAB11FIP1, ENSG00000211678, SMIM24, SLC25A42, GARS1, PGAM5, AC008825.1, RUFY1, UBE3D, ENSG00000244239, KARS1, ZNF800, REEP6, CTDSP1, TMEM144, DRAM1, SUPT3H, OS9, NES, DNAI4, ZSCAN25, ZER1, OSBPL7, EHMT1,
KANK2, ENSG00000232063, PRDX1, CAPN10-DT, OSCAR, ENSG00000275294, SETD9, AC005339.1, SYTL1, TRIM4, RAB12, RAP2C-AS1, MGRN1, MINDY2, INKA1, FAXDC2, CDK14, MRPS26, TMEM59, SNORA13, PDIA4, ENSG00000259060, RAB8A, ENSG00000282682, MRPL28,
RFESD, CLHC1, ENSG00000270136, EMC4, ENSG00000258689, SRSF11, AC084018.1, DDIT4-AS1, PSMG1, FAM87B, ZNF717, SH3GLB1, ZNF622, FLT3LG, AC022098.2, KIF23-AS1, GYS1, ENSG00000235035, PCDHA1, ZNF184, NOD1, ENSG00000217801, PIM2, MRPS12, FLOT2,
TTYH3, STX6, ABLIM2, AC087289.2, ENSG00000243491, ENSG00000159216, MIR6821, SNX6, LPIN2, ENSG00000279673, ZNF8, AC138932.5, TNFAIP3, TREML4, SEC23IP, SRSF10, ATRAID, LINC01012, ENSG00000265401, MTPN, MIR4256, ARRDC1, ACSS2, NUDT3, SNRPD2,
MRPS9, ENSG00000223508, ALKBH2, LOC105370921, ARPC1B, EIF2AK3-DT, ENSG00000004866, CCDC157, GLOD4, SNX30-DT, C4orf33, RPL17-C18orf32, KIF9, AC092944.1, RMC1, TRAF3IP2-AS1, TACO1, KHDRBS1, JMJD1C, ZNF224, CZIB-DT, KDM5C, LPIN3, SLC38A2, ZNF467,
ATP6V0C, LINC02846, RANBP10, AK1, RNF216, CYP4A11, WIPI1, LRRC37A3, MIR4530, CDK11A, RPL6, DHX40, EIF3E, ENSG00000259712, NTMT1, ENSG00000273340, MPDU1-AS1, SNX29, AC103724.3, TELO2, FBXW11, BFAR, ENSG00000181135, TKFC, MYCBP,
NKIRAS2, AC087752.3, MEF2D, MAP3K4-AS1, ENSG00000227775, CFAP74, SCMH1, ALG10, TENT2, AP002478.2, UCK1, ZFYVE26, ENSG00000206828, LRRC42, ZNF419, UBAC1, RNU6-9, CORO6, FAM111A, BOD1, CCNDBP1, H3C10, CRTAP, ZNF219, MYL6B-AS1,
SUMO3, UTP14A, PSMA1, MORF4L2, DEXI, BCL9L, ADAMTSL5, SLC11A2, ENSG00000262099, COX7C, AL391095.3, EEF1AKMT2, SMARCD1, ATG7, ZNF425, TMEM184B, DYNC2I2, XRCC1, GFER, ITFG2, MIR7155, SAP30, ISG20L2, THAP6, RPSAP31,
ISLR2, CEBPG, LDLR, TRIM59, COIL, REEP3, HIPK1-AS1, ENSG00000224311, AC007881.3, ENSG00000233720, ZNF555, PARK7, SMAD5, AC027682.6, CDCA7, AC005828.4, FBXO11, HNRNPAB, EXOSC3, TLCD4, RPS27A, TOP2B, ALKBH3, ERI2, TAPT1,
AMMECR1, RBM14, LRRC8E, PPDPF, ENSG00000260526, ZNF821, NUDCD2, LPCAT2, MAPK14, ITGAE, ENSG00000225880, MIR138-1, UBTD1, TMEM87A, VEZF1, FNBP4, TLE2, AC064801.1, TACC1, MKLN1, BRWD1, ATPAF2, AC010997.3, RBM27, ENSG00000235945,
TNFRSF10A, LRSAM1, SLC19A1, C20orf203, PRDM15, FOXO4, DIPK2A, ASPSCR1, RPUSD1, CASP3, ADSS1, PLCG1, GAA, SLC33A2, DNAJB11, SUGT1P4-STRA6LP, ENSG00000260148, ENSG00000239985, TOB2, MICB, ZNF503-AS1, ARAF, SCN1B, ERF, RIMOC1,
NUB1, POLD1, RNF20, ENSG00000255513, RN7SKP114, SDF2L1, ENSG00000260101, RPP21, MRPS5, H1-4, SS18L2, CYB5R4, ETV4, ACOT13, DHRS4-AS1, DHCR7-DT, BAZ2B, TFB2M, SLC2A8, MIR3180-5, NDUFV2, ENSG00000278773, VPS13B, LINC00869, AC006238.1,
RNF141, CREB3L1, RUSC2, ENSG00000267140, EPHX2, CAV2-DT, MTERF1, YJU2, EFHC1, CASTOR3P, ABHD3, CDV3, RPS4X, NMT1, ARMC1, HPN, LOC107986277, CITED2, SPESP1, RPL23, RPS6KB1, DNAH8, KDELR2, SFR1, SLC26A2,
SNORD5, CAGE1, TRPT1, IRF3, ENSG00000278991, DNAJC12, SEC14L5, ACP3, EFCAB12, ENSG00000281941, TMED1, ARHGAP21, RFFL, AC010907.2, AC134043.2, KCTD11, DDX56, NPL, RGL1, PSEN2, PRKG2, RPS9, ARF1, ZNF384, ENSG00000185168,
PNPLA7, AC099343.2, TMEM242, ZNF367, NAA50, ENSG00000272931, CNTD1, MED29, GUSBP2, MBD3L1, ZBTB21, PHTF2, ENSG00000267475, ENSG00000244627, CLASP2, ENSG00000226803, PTMS, USP20, MAP3K12, RAB32, DECR1, CDCA2, OPN3, SPIRE2, APLF,
HSD11B1L, U2SURP-AS1, CBX1, ENSG00000181222, PRH1, PTCD1, ERH, RNF225, ZNF69, PSMD3, EIF1AX, MAST1, NACC1, LOC105371240, RBAK, ZNF276, REPIN1, DUSP22, MKLN1-AS, OSGIN2, ZNF57, TNIP1, AFF4-DT, AL158152.2, CD70,
NUDC, DGCR6L, NLE1, TXN, PPP6C, ST20-MTHFS, CYP4V2, RBM38, ZNF107, AREG, DNPH1, ZHX1, CYCS, FGF11, ENSG00000273596, TRIP13, SRRM5, MYLIP, CENPC, HERC3, SRSF3, CSNK2B, RNASEK-C17orf49, ANKRD16, UQCC5,
CBFA2T2, SGSM3, TP53BP2, SCAI, LINC00685, LOC115308161, DEPDC1, DHCR7, H2BC18, AL357314.1, H6PD, ANGEL2, IL18R1, AKIRIN1, CNPY2, SYPL1P2, VPS9D1, WDR24, ENSG00000249333, SORD, SESN1, PDLIM2, ENSG00000237276, AC034102.3, SPNS1,
CCDC137P1, KCTD7, ARHGAP40, VPS13B-DT, CNOT4, RPS21-DT, DYNLT4, ENSG00000255267, ARL2, EPCIP-AS1, PLAAT3, RPS6KA5, UBE3C, MIR5087, ENSG00000280186, PLEKHO2, METTL15, GEMIN8, ENSG00000280778, XAB2, RUSC1, PGD, TMEM208, RASL11A, ENSG00000237298,
ENSG00000272980, SLC26A8, POLB, AL161785.2, ZC3H18, SNHG3, AC083843.2, FTL, MIEN1, LRP6, AC126175.2, PAX8, CDT1, ENSG00000237945, STUB1, ENSG00000215878, CUL9, GPSM2, FO704657.1, OXA1L-DT, MIR378A, AMPD2, ZEB1, NAPB, ARHGEF18,
ENSG00000263809, ENSG00000259522, PPP3R1, ENSG00000250061, RNU11, ENSG00000262587, LDAF1, DDHD2, MPC1, RNFT2, GTF2E1, AHCTF1, PPP1R7, P4HB, MYB, QSOX1, ENSG00000159712, RPGRIP1L, ANTXR2, ZSCAN22, KHDC4, AC068580.1, NARF, TRPM7, ENSG00000204709,
ZFAS1, ENSG00000279691, MYDGF, ZNF281, IFNAR1, DNAAF10, ENSG00000279579, GLI1, VANGL1, NDUFV2-AS1, BEX2, NXT1, POLR2K, EZR, FKBPL, MAN2A2, ERBIN, RPAP2, CCDC127, CHMP2B, RWDD2B, ENSG00000133961, HOXC5, AC019254.1, SH2D7,
TNK2, RNY3P11, ZMIZ1-AS1, ENSG00000245904, ARHGDIA, LOC124904411, GORAB-AS1, ENSG00000259867, MRRF, NOCT, ENSG00000261348, ANKRD11, MAP7D1, SIN3B, FAM216A, ERMAP, DMGDH, LYSMD1, ZNF143-AS1, GORAB, RANGRF, C19orf12, KCTD3, ENSG00000229947, INTS13,
SH2D6, C2CD2L, HSF2BP, STK4, SERPINI1, RPS23, CCNI, SLC25A1, ENSG00000176700, GFOD3P, AC074286.1, TUBGCP3, DPH6, PHLDB3, GALNT2, PBLD, ZNF217, ACAP3, EID2, TENT5B, SNHG5, ENSG00000277072, NELFCD, LIMA1, AKR1B1,
PLEKHG4, ZNF84-DT, ZNF277, HOXB6, ENSG00000178636, SEPTIN7-DT, SRPRA, TCAIM, MICAL1, CCNE1, DDX46, RALB, LINC00690, B3GNT5, POLR3GL, TSGA10, FUZ, FLYWCH1, ENSG00000271119, ENSG00000250644, IGLV3-19, WDR19, KCNJ6, GTF2IRD1, FOXA3,
NR2F6, ENSG00000247324, AIDA, HM13, PRRC1, VASN, ENSG00000254762, CRBN, SHC1, LEO1, NUP153, NEPRO-AS1, NDRG1, NUDCD1, LCA5, PNP, TNFRSF10A-DT, SLC25A5, ZKSCAN4, C19orf47, CEP72, CIC, ANP32A, AC008735.2, AC005625.1,
VWA5A, NDUFA11, RTN4R, PKIB, IGLV6-57, MOB4, VPS26B, EFNA1, TONSL, PPIF, HERC1, TRAPPC3, GTF2E2, ENSG00000188223, SLC38A2-AS1, AC104123.1, AL591845.1, AC027307.1, RNF169, ARPC5, NR6A1, AIMP1, TMSB10, AC010319.3, ENSG00000141979,
EDRF1, ENSG00000272438, JPT1, RPP38, PIGV, ENSG00000235084, HSPD1, CENPF, PPP1R12C, MAU2, BTG3, CD2BP2, RRM2, TP53INP1, ENSG00000273189, PATL1-DT, AP004609.3, BTD, C1orf105, TNXB, NTRK1, DYNC2I1, SEPTIN9, ZNF714, LSM14B,
POU3F1, FOXP4, ENSG00000228393, LSP1, HOMEZ, SEC22C, PTGES2, CCDC194, DQX1, LIN28B-AS1, APC, PUM1, POLR3G, ULK3, RNVU1-3, FBH1, MED26, ENSG00000186301, VCL, KRABD5, TRIM32, SNORD55, EFNA4, CWC22, ANO8,
DRC4, SNTA1, SPAG5, LOC105369167, MSL3, SRI, SEPTIN1, RBM28, LRRC36, BBOX1-AS1, SPAG1, AC012531.1, CHMP1A, SMIM15, GNA13, LPCAT4, KBTBD4, AC133550.2, ITGB2, NPM1, TTC4, MCM4, RSL1D1, SEC14L1, PRKD3,
ENSG00000253395, POLR1E, DENND4B, TYW2, PHLDB1, SLC49A4, TRIM35, MAPK3, QPRT, SURF4, BRIX1, PRDM2, DUS2, OTOP2, SIN3A, AC011374.1, IGF2BP1, BX284668.6, LBR, NR1H3, SIRAL2, CCT7, HSD17B11, GFOD1, MATCAP2,
PGPEP1, TMEM191A, NOL9, ATP13A1, MST1, WNK4, CPNE5, EHD1, CNOT1, CSF1, PPCDC, ZNF652, RASSF5, ENSG00000279708, ZFPM1, ABCF2, MIRLET7IHG, SERP1, MOGS, SBNO1, LINC00339, TTBK2, MEAF6, ENSG00000272146, SMG9,
KLHDC1, CACNA1G-AS1, GATA2, DDAH2, ENSG00000232912, ZNF79, LRRFIP2, PLEKHM1, ZNF280B, FAM228B, RPF2, HIP1, DSE, RAC3, TTC1, MIA2-AS1, PAIP2, MRPL4, SUCO, NUP93-DT, FAM187A, ENSG00000186854, PTGER1, DUSP13B, GLTC1,
ZKSCAN2-DT, KIF13A, C11orf52, PRSS21, TCFL5, AL162231.2, PLIN5, TMEM203, AL354892.1, IGBP1, PRPF38B, MTCL1, IFI35, HS2ST1, SLC40A1, RILPL1, DSC2, CHKB, APC2, ENSG00000265008, SNORD61, CD68, RUBCN, CCR5AS, ZNF654,
AL392046.1, TDH, USP39, ZNF484, CAPZA2, SPEN, DCAF8, RPL7, IZUMO1, CAPRIN1, DNM3, ETV2, FRG1HP, UQCC2, SDHAP2, ENSG00000215790, METAP1, HBE1, DKKL1, CTCFL, NPRL3, LINC03023, PPP1R8, THAP11, ANKRD27,
AC009126.1, BCL2L2, TBCB, GBA1, TANC1, ZNF212, MLF1, AC012615.1, CALHM5, LINC01448, SNHG16, SLC2A3, TSKU-AS1, SLC9A5, MRPL57, TRGV7, HRC, TNRC6C, HAGH, BLOC1S3, RNF40, QTGAL, AL034428.1, HEXIM2, BAG2,
SPOUT1, AC020765.2, ENOX2, GET4, SLCO4A1, ZNF251, RXRB, ENSG00000226212, IMMT, GTPBP3, SNRNP27, GUCD1, SPI1, AP1G1, ENSG00000255139, ENSG00000248092, RAB11FIP3, AC067751.1, VILL, ZBTB22, VSIG10, NCK1-DT, TMEM60, AP001107.3, ENSG00000272562,
C1RL, KIF18B, XPA, ACCS, PGAP2, MRTFB, U2SURP, TRIP6, LCN15, ANKRD12, VPS54, MLEC, MBD1, NUDCD3, TNNC2, ENSG00000273654, AP1AR, PPFIA3, DOP1B, AL356441.1, TRAK2, LAMTOR2, UBE2E3, IBTK, TAF9,
KDELR3, KPNA4, OSBP, TSPOAP1, RAB1B, SNRPC, ENSG00000167807, AC115618.1, RBM3, ST7-AS1, AC147067.1, MHENCR, ENSG00000267733, ENSG00000249494, TRIM56, AMMECR1L, ARID3A, PSMD14, CNNM3, AC008750.5, FES, FAAP20, SPHK1, ENSG00000130703, NSUN5,
CS, ALDH5A1, HNRNPDL, SYPL2, AKAP19, ENSG00000196295, CBR3-AS1, AL590714.1, STX1B, RNF115, CRPPA-AS1, ENSG00000262691, GCN1, ENSG00000230955, ACVR1, AL137802.2, DNAJC5, SLC7A5P1, ENSG00000213904, UGCG, PCOLCE, MRPS33, ENSG00000258653, LOC101929536, GLMN,
ENTPD4, MAPKAP1, API5, AK6, PLLP, MIR191, MMACHC, TCERG1, VPS16, FBXO8, TIPE2, LACTB2, SMIM13, UNC119B, FAM117A, HCP5, SPPL3, GMPPB, AFF4, URAHP, PCF11, ZFP91, GOSR2, ENSG00000269961, SFPQ,
RAP2C, NCOA4, ZMPSTE24, EIF4A2, ZNF598, ENSG00000244265, ANKRD13C-DT, BTG1, KRABD2, IGF2R, ENSG00000256128, CCM2, RN7SL1, GPT2, FADS3, NDUFA6-DT, MIR4505, ENGASE, YWHAQ, MRPS31P5, LAP3, CSNK1D, EPHB4, SNHG8, DNM2,
RPL23AP79, TMEM9, MYL4, HTT, FRMD4A, BMS1P4-AGAP5, APTR, HINFP, ENSG00000279753, CHMP7, KIF13B, AC145207.2, MRPL15, FBXO48, OSTF1, SMAD3, ZNF668, LINC02028, ZNF487, DEK, AC087623.2, RPS8, HSD17B6, SLC35F6, GPCPD1,
ENTR1, TMEM121, UBE2D4, POLR2J, AURKB, CXXC5-AS1, OXCT1, ARID1A, RSRP1, WT1-AS, ABRAXAS1, MAGOH, ZNF354A, DHRS13, UGGT1, MIR4638, SLCO3A1, BCAR1, ZNF653, NDUFA1, NLGN2, AC093249.2, NUDT8, WDR45B, AL365436.2,
ZBTB12, CKS1B, YWHAH, ASF1A, ENSG00000226239, EEF2KMT, THAP3, LIPT1, CMTM3, ENSG00000226074, B4GALNT1, LRCH4, POGK, FUBP1, RPL38, EMG1, AL392086.1, SLC31A2, AC078846.1, CENPT, C9orf78, MSANTD2, CYB561A3, MYO3B-AS1, GLB1L,
STUB1-DT, BBC3, NEIL3, LSS, ENSG00000231881, BCCIP, MED15, TMED8, AL035420.3, ID1, SECISBP2, LOC102723324, IGLV1-47, CTTNBP2NL, SLC25A5-AS1, MED18, MKKS, SMPD4, NUP160, CALR, C1RL-AS1, TP53I3, ISCA1, ZNF611, MIR4690,
KNTC1, HLA-F-AS1, MFN1, EOLA2-DT, UQCC4, ECHDC3, ENSG00000263551, UBE2H, PARP12, TRIM33, GDF11, STXBP4, TMEM200B, SUMF2, MIR4515, AC073957.1, TRIM14, BRCA1, RSU1, VAPA, SKP1, RFX2, ALDH9A1, FOXN2, TEFM,
ENSG00000283411, SSB, TMEM150A, AL596094.1, URB2, AC027031.2, ARIH2, CYC1, MAFA, PCGF1, XXYLT1, RMI1, ENSG00000237301, LOC124903667, ESR2, EIF2B1, ALDH4A1, PPP1R3E, RPS2, RPL3, NRSN2-AS1, TIMM50, KIF22, TLCD4-RWDD3, ACSM3,
SVIL-AS1, RGS2, CDON, DLGAP4, NCOA6, DPH2, RNF139-DT, DEPDC4, BRPF1, MT2A, AP1S1, LSM14A, CHMP6, RBM15B, POM121C, SLC2A1, LINC03021, TRAJ23, GATD1-DT, ATP6V1A, TXNDC16, GATM, AGO2, HINT2, ENSG00000256681,
KATNBL1, AHCYL2, ABCA15P, MTCH2, SPINDOC, FBRS, INTS10, APBB1, ENSG00000236021, PIP4P2, LBX2, SMG1P3, POLR2G, TIA1, EXOSC4, LTBP3, MRTO4, SLC25A23, DESI2, PIK3C2B, HCFC1R1, RBM7, MAPK8IP3, TMEM145, C1orf220,
AC114271.1, MAGOHB, TOP6BL, EPAS1, INPP5K, PSENEN, NDOR1, ENSG00000140650, RHCE, ADNP, ENSG00000230530, CRELD2, ZNF8-DT, RBM17, DNAH3, CPAP, YES1, HPS6, SP140L, SLC39A1, MYSM1, OXA1L, FBXL5, NUP50, NR0B2,
RBM39, CHCHD2, TSG101, LINC03146, CD24, SRP72P2, SAXO5, CFAP263, CHCHD2P1, RNU5D-1, PAFAH2, JMY, SNHG11, PRICKLE3, AC015795.1, LPXN, EIF1B, TMC6, ADGRL1-AS1, HMGB3P22, PGM2L1, AC100778.3, SGMS1, ENSG00000249773, SRSF6,
ASH2L, SLX4IP, PFDN4, MYL12B, FIGNL1, TNIK, SLC6A8, MADD, AC133919.1, PLSCR1, ENSG00000280347, UBXN2A, USH1G, PELI1, PAQR4, GANC, TOP3B, ZNF554, GLI4, SGK1, LINC01635, LRP12, PRMT1, ENSG00000213999, ANKRA2,
PDE4A, NUDT19, HDAC11, NUP50-DT, SNRPE, AMHR2, EIF2D, ZNF215, RSPRY1, EIF3J, PPP2R2D, WDR75, MSH3, C6orf120, SLAIN2, PRPF40B, ACVR2B-AS1, SACK1D, C5orf34, ACSL6, ATP5IF1, ENSG00000272969, SACK1A, DOCK4, SYF2,
ARHGAP12, PGAP4, ENSG00000266929, SAP30L-AS1, ENSG00000226853, CYB5D1, DHCR24, ENSG00000234142, NUP98, CAMTA1, ALDOA, LMNB1, ENSG00000144455, Z98752.4, ARGLU1, SNAI3, STARD3, POLR3C, DUSP19, EBP, RNA5SP324, YARS2, ZBED6, ATP6V1G1, SPRED1,
HEATR6, ATP6V1E2, MIR6833, EDEM1, SYCP2L, ROCK1P1, PNPLA6, AP001412.1, ZNF865, UBE2G1, LRCH3, FBXL19, LSM1, PKN1, EPS15-AS1, ZKSCAN2, STX18, PPIL4, ZNF524, TBCD, STX10, TANK, CIB2, FOSL2, RAB4B,
TRAPPC9, LINC02361, CAPN5, ODF2, PCMTD1, SLC2A9, BAIAP2, NSMAF, RUMY1, TRMT112, GAPVD1, SEPTIN7P2, GPN1, SNX10, ABCB9, NAA16, ZC3H14, ENSG00000259784, PCOLCE-AS1, SPATC1L, JADE2, CCDC91, PBX2, FIZ1, LTN1,
WSCD2, ENSG00000223745, ICA1, ENSG00000205464, TRIM39, FLAD1, FLNA, MDH2, COPE, PCED1A, SLC35E2B, RNF187, ZNF391, COP1, SNORD101, TEPSIN, ACSF2, ZBTB7B, ZNF691, METTL25B, PPP3CB-AS1, CASC11, LINC02593, AIMP2, ENSG00000271002,
CD79B, MIR3613, SRRT, B4GAT1, CIZ1, TATDN2, GATA6-AS1, ATXN7L3-AS1, MRPL33, WASH3P, HCG27, CASP6, ADGRV1, ZNF542P, GOT1, FIBP, EZH1, ENSG00000226043, TECR, ATG4B, SPAG8, EXOSC9, MSRB1, SPACA6, QRFP,
STK16, LETM2, PPP3CC, FZD1, AC022706.1, STAU2, PPAN, SERTAD2, ARRDC4, PSORS1C1, PDPR2P, YAF2, NUP214, AC022400.4, HAT1, MEIOB, AP000640.1, BRD2, EFTUD2, EME2, CAPZB, PCK2, ACTMAP, IL17RA, HCG9,
TMEM168, ENSG00000273249, STIM2, PDZD2, EEF1E1, DISP2, ARHGEF19, GPR176, CFDP1, GLT8D2, FOXJ2, TYMS, MIR5695, AP001269.4, HMMR, PAF1, HSPA1B, RPS5, ENSG00000258592, AC004156.1, CCDC110, EEF1B2, CYB5B, CDCA5, MAP3K20,
SOX12, ENSG00000255872, POGZ, ENSG00000231160, CROT, KLC4, USP3, CYTH3, RPL13P5, AC133550.3, STMP1, SLF1, ZBTB41, ZNF691-DT, GCAT, TDP2, CIRBP, ENSG00000163156, FGFR4, FKBP1A, EMC7, ENSG00000273179, AC004233.1, PTPN9, DDX42,
UHRF2, SVBP, PILRB, LRRC8C-DT, TYK2, MIR4766, AC026691.1, MIR3936HG, NIBAN1, TGIF1, DUSP16, LOC105376944, DCK, AC026191.1, ALG8, MCOLN1, SLC12A4, ZFP64, AP4M1, TEAD2, UBP1, DENND6A-DT
